Relations of Homo sapiens ANK2 in curated interaction databases, through Pathway Commons

ANK2 interacts with ABCC8 (IntAct/DIP) [PMID 19805355]; ABCE1 (BioGRID) [PMID 25659154]; ACOT7 (IntAct/BioGRID) [PMID 26949739]; ADARB1 (BioGRID) [PMID 32433965]; AGR2 (HPRD) [PMID 12527750]; ANKRD28 (IntAct/BioGRID) [PMID 23414517]; ATG16L1 (IntAct) [PMID 23392225]; BSG (IntAct) [PMID 26496610]; BTF3 (BioGRID) [PMID 33961781]; C1QTNF6 (IntAct) [PMID 26496610]; CCNF (BioGRID) [PMID 36114006]; CCSER2 (IntAct) [PMID 26496610]; CCT2 (IntAct/BioGRID) [PMID 26949739]; CEP120 (IntAct/BioGRID) [PMID 26638075]; CFTR (IntAct) [PMID 36012204]; CHL1 (IntAct/BioGRID) [PMID 28514442, 33961781]; CHST5 (BioGRID) [PMID 33961781]; CRNKL1 (IntAct/BioGRID) [PMID 26949739]; CTNNB1 (IntAct/BioGRID) [PMID 31264976, 34079125]; DCTN4 (IntAct) [PMID 19109891]; DGUOK (IntAct/BioGRID) [PMID 26186194, 28514442, 33961781]; DISC1 (IntAct) [PMID 29961565]; DIXDC1 (IntAct) [PMID 26496610]; DMD (IntAct) [PMID 19109891]; DNAAF2 (IntAct/BioGRID) [PMID 26186194, 28514442, 33961781].
ANK2 interacts with DNAJB1 (BioGRID/HPRD) [PMID 15075330, 33957083]; DNAJB4 (BioGRID) [PMID 33957083]; DNAJB5 (IntAct/BioGRID) [PMID 23414517]; DYNC1I1 (IntAct) [PMID 19927128]; ECPAS (BioGRID) [PMID 20682791]; EGFR (IntAct/BioGRID) [PMID 35384245]; EHD1 (IntAct) [PMID 20489164]; EHD2 (IntAct) [PMID 20489164]; EHD3 (IntAct) [PMID 20489164]; EHD4 (IntAct) [PMID 20489164]; EPB42 (BioGRID) [PMID 2968981]; EPHB2 (IntAct/BioGRID) [PMID 35384245]; EZR (IntAct/BioGRID) [PMID 29568061]; FARP1 (IntAct/BioGRID) [PMID 26949739]; FASTKD5 (IntAct) [PMID 26496610]; FGFR1 (IntAct/BioGRID) [PMID 35384245]; FLOT1 (BioGRID) [PMID 34079125]; FTSJ3 (IntAct/BioGRID) [PMID 26949739]; FZR1 (BioGRID) [PMID 33306668]; GABARAP (BioGRID) [PMID 29867141]; GABARAPL1 (IntAct/BioGRID) [PMID 20562859, 29867141]; GABARAPL2 (IntAct/BioGRID) [PMID 20562859, 29867141]; GPM6A (BioGRID) [PMID 33961781]; GRB2 (IntAct) [PMID 17474147]; H1-2 (IntAct/BioGRID) [PMID 30021884].
ANK2 interacts with HAX1 (IntAct/BioGRID) [PMID 26186194, 28514442, 33961781]; HIF1AN (IntAct/BioGRID) [PMID 26972000, 28514442, 33961781]; KBTBD4 (BioGRID) [PMID 33417871]; KCNJ11 (IntAct/DIP) [PMID 19805355]; KIF20A (BioGRID) [PMID 31586073]; KRAS (BioGRID) [PMID 30639242]; L1CAM (BIND/HPRD) [PMID 9638342, 9832558, 15647482]; LIN28A (IntAct) [PMID 34816099]; LYN (BioGRID) [PMID 34079125]; MAP1LC3A (BioGRID) [PMID 29867141]; MAP1LC3B (BioGRID) [PMID 29867141]; MAP1LC3C (BioGRID) [PMID 29867141]; MAPK8IP1 (IntAct/BioGRID) [PMID 28514442, 33961781]; MAPT (IntAct) [PMID 35063084]; MARCKS (BioGRID) [PMID 34079125]; MDC1 (IntAct) [PMID 29656893]; MTERF1 (IntAct) [PMID 20195357]; MYO1D (IntAct/BioGRID) [PMID 26949739]; NAA40 (BioGRID) [PMID 33916271]; NBR1 (IntAct) [PMID 24879152]; NCK1 (IntAct) [PMID 17474147]; NDE1 (IntAct) [PMID 26496610]; NDEL1 (IntAct/BioGRID) [PMID 17043677, 31413325]; NRCAM (HPRD) [PMID 11449000]; NTRK1 (BioGRID) [PMID 25921289].
ANK2 interacts with NUFIP1 (IntAct/BioGRID) [PMID 26186194, 28514442, 33961781]; OBSCN (IntAct) [PMID 12527750]; OCLN (BioGRID) [PMID 34079125]; OGT (IntAct) [PMID 26496610]; OTUD7A (BioGRID) [PMID 36604605]; PAFAH1B1 (IntAct) [PMID 19927128, 26496610]; PALM2AKAP2 (IntAct/BioGRID) [PMID 26186194, 28514442, 33961781]; PCGF6 (IntAct) [PMID 26496610]; PFN1 (BioGRID) [PMID 34079125]; PGM2L1 (IntAct) [PMID 26496610]; PICALM (IntAct) [PMID 31413325]; POPDC2 (BioGRID) [PMID 26186194, 33961781]; PPP1R12B (BioGRID) [PMID 33961781]; PRNP (IntAct/BioGRID) [PMID 29791485]; RAF1 (BioGRID) [PMID 36244648]; RAPGEF5 (IntAct/BioGRID) [PMID 28514442, 33961781]; RIPK4 (IntAct) [PMID 35914814]; RRBP1 (IntAct/BioGRID) [PMID 30021884]; RYBP (IntAct) [PMID 34316702]; SIGMAR1 (BioGRID/HPRD) [PMID 11149946]; SLC12A9 (IntAct) [PMID 26496610]; SLC43A3 (IntAct) [PMID 26496610]; SLC8A1 (IntAct/DIP/HPRD) [PMID 14593108, 16292983]; SPTAN1 (HPRD) [PMID 14593108]; SPTB (HPRD) [PMID 14593108].
ANK2 interacts with SPTBN1 (HPRD) [PMID 15262991]; TAF9 (IntAct/BioGRID) [PMID 20195357]; TNIK (IntAct/BioGRID) [PMID 17043677, 31413325]; TP53 (IntAct/BioGRID) [PMID 20195357]; TRIM29 (IntAct) [PMID 26496610]; TRIM67 (BioGRID) [PMID 36215168]; UBAC2 (IntAct/BioGRID) [PMID 22119785]; ULK1 (IntAct) [PMID 23392225]; VEZF1 (IntAct) [PMID 26496610]; WDFY3 (IntAct) [PMID 24668264]; ZYX (BioGRID) [PMID 34079125].